# Mifepristone

Organism: Homo sapiens
Source: Harmonizome dataset HMDB Metabolites of Enzymes
Set type: metabolite
Association: protein-metabolite associations by manual literature curation
Measurement: association by literature curation

Genes (7):
ABCB1 ABCC1 CYP2D6 CYP3A4 CYP3A5 CYP3A7 PGR

Link: http://www.hmdb.ca/metabolites/HMDB14972
